# GPER1

Organism: Homo sapiens
Source: miEAA, miRTarBase mature

microRNAs (8):
hsa-miR-505-5p hsa-miR-4256 hsa-miR-151a-5p hsa-miR-4750-3p hsa-miR-151b hsa-miR-335-5p hsa-miR-449b-3p hsa-miR-4786-3p
